sialylation
Drosophila melanogaster, Gene Ontology annotations

The covalent attachment of sialic acid to a substrate molecule.

Identifier: GO:0097503
Parent terms: is a macromolecule modification
Aspect: biological process
Evidence codes: IBA biological aspect of ancestor

Genes annotated directly (1):
- SiaT (Sialyltransferase): involved in, IBA
